Organism: Homo sapiens
Source: Harmonizome dataset Pathway Commons Protein-Protein Interactions
Set type: interacting protein
Association: protein-protein associations from low-throughput or high-throughput protein-protein interaction data
Measurement: association by data aggregation

Genes (345):
AAK1, ABI1, ABI2, ABL1, ABL2, ACOX3, ACTB, ACTN4, ACVR1, ACVR1B, ACVR2B, ADAM28, ADCK1, ADK, AFF4, AHRR, AKT1, AKT2, AKT3, ALDOA, ALPK3, ANAPC5, ANAPC7, ANP32A, ANXA2,
AP2A1, AP2B1, AP2M1, ARAF, ATAD3B, ATF2, ATP5F1A, ATP5F1B, ATP5F1C, AURKA, AURKB, AZI2, BAIAP2, BCAR3, BCR, BLK, BLNK, BMP2K, BMPR1A, BRAF, BRD3, BRD4, BRK1, BTK, C2CD5,
CAD, CAMK2B, CAMK2D, CAMK2G, CAMKK2, CBL, CBLB, CCNH, CD247, CD28, CD3G, CD63, CD80, CD81, CD86, CD9, CDK1, CDK12, CDK13, CDK2, CDK5, CDK7, CDK9, CEP43, CISH,
CLK1, CLTC, CNTRL, COQ8A, CPSF6, CRK, CRKL, CSF2RA, CSF2RB, CSK, CSNK1A1, CSNK1D, CSNK1E, CSNK1G3, CSNK2A1, CSNK2A2, CSNK2B, CUX1, CYFIP2, DCK, DCTPP1, DDR1, DOK1, DOK2, DYRK1A,
EIF2AK1, EIF2AK4, EIF3J, EPHA7, EPHB1, EPHB2, EPHB4, EPOR, FCGR1A, FCGR2A, FCGR3A, FER, FES, FGF1, FGF10, FGF16, FGF17, FGF18, FGF19, FGF2, FGF20, FGF22, FGF23, FGF3, FGF4,
FGF5, FGF6, FGF7, FGF8, FGF9, FGFR1, FGFR1OP2, FGFR2, FGFR3, FGFR4, FGR, FRYL, FYN, G3BP1, GAB1, GAB2, GAK, GAPVD1, GFPT1, GRAMD1A, GRAP, GRAP2, GRB10, GRB2, GRB7,
GSK3A, GSK3B, HCK, HIPK1, HNRNPU, HRAS, HRNR, HSH2D, HSP90AB1, IGHG1, IGHG2, IGHG3, IGHG4, IGKC, IGKV1-5, IGKV4-1, IGLC1, IGLC2, IGLC3, IGLC6, IL7R, INPP5D, INPPL1, ITK, JAK1,
JAK2, JAK3, KITLG, KL, KLB, KRAS, LAT, LAT2, LCK, LCP2, LIMK1, LIMK2, LRRFIP1, LSM14A, LYN, MAP2K2, MAP3K11, MAP3K2, MAP3K3, MAP3K4, MAP4K2, MAP4K5, MAPK1, MAPK10, MAPK14,
MAPK3, MAPK6, MAPK8, MAPK9, MARK1, MARK2, MARK3, MARK4, MATK, MELK, MLLT1, MNAT1, MPDZ, MTOR, MYO18A, NCK1, NCK2, NCKAP1, NEK11, NEK9, NLK, NQO2, NRAS, NTRK1, PAK4,
PDE4A, PDGFRA, PDHA1, PDPK1, PIK3C2B, PIK3CA, PIK3CG, PIK3R1, PIK3R2, PIK3R3, PIP4K2C, PKM, PKMYT1, PKN1, PKN3, PLCE1, PLCG1, PLCG2, PLK4, PRKAA1, PRKAB1, PRKAB2, PRKCA, PRKCB, PRKCD,
PRKCQ, PRKD2, PRKDC, PTK2, PTK2B, PTK6, PTPN11, PTPN12, PTPN18, PTPN6, PTPRJ, PTPRO, PTPRU, RAC1, RASA1, RFC1, RHOA, RIPK2, RPS6KA1, RPS6KA2, RPS6KA3, RPS6KB1, SACK1A, SEC16A, SH2B2,
SH2B3, SH2D1A, SH2D1B, SH2D2A, SH2D3C, SH3BP2, SH3KBP1, SHB, SHC1, SHC2, SHC3, SHC4, SIK2, SIK3, SLA2, SLK, SNAI2, SOCS1, SOCS2, SOCS3, SOCS5, SOCS6, SOS1, SPEG, SPRED1,
SPRED2, SRC, SRRM2, SSB, STAP1, STAT1, STAT3, STAT5A, STAT5B, STK16, SYK, TANK, TAOK1, TAOK3, TBK1, TBKBP1, TEC, TESK2, TGFBR1, TMEM94, TMX1, TNFRSF14, TNIK, TNK1, TNK2,
TNS1, TNS2, TNS3, TRIM24, TTN, TUBA1B, TXK, TYK2, UBC, ULK3, VAV1, VAV2, VAV3, WASF1, WASF2, WASF3, WEE1, YES1, ZAP70, ZMYM2

Set: KIT
v-kit Hardy-Zuckerman 4 feline sarcoma viral oncogene homolog. This gene encodes the human homolog of the proto-oncogene c-kit. C-kit was first identified as the cellular homolog of the feline sarcoma viral oncogene v-kit. This protein is a type 3 transmembrane receptor for MGF (mast cell growth factor, also known as stem cell factor). Mutations in this gene are associated with gastrointestinal stromal tumors, mast cell disease, acute myelogenous lukemia, and piebaldism. Multiple transcript variants encoding different isoforms have been found for this gene. [provided by RefSeq, Jul 2008] (NCBI Entrez Gene Database, 3815)
Link: http://www.ncbi.nlm.nih.gov/gene/3815
